Set: GOMF_OXIDOREDUCTASE_ACTIVITY_ACTING_ON_METAL_IONS_OXYGEN_AS_ACCEPTOR
Species: Mus musculus
Database: MSigDB 2026.2.Mm, GO molecular function
Description: oxidoreductase activity, acting on metal ions, oxygen as acceptor
Exact source: GO:0016724

Members (11):
- Cp (ceruloplasmin)
- Ftdc2 (ferritin domain containing 2)
- Fth1 (ferritin heavy polypeptide 1)
- Fthl17b (ferritin, heavy polypeptide-like 17, member B)
- Fthl17c (ferritin, heavy polypeptide-like 17, member C)
- Fthl17e (ferritin, heavy polypeptide-like 17, member E)
- Fthl17f (ferritin, heavy polypeptide-like 17, member F)
- Ftmt (ferritin mitochondrial)
- Fxn (frataxin)
- Heph (hephaestin)
- Hephl1 (hephaestin-like 1)
